regulation of nitric oxide biosynthetic process
Mus musculus, miEAA, miRPathDB GO Biological process mature

microRNAs (1):
mmu-miR-133b-3p
